Compound: BORIC ACID
Species: Homo sapiens
Database: DSigDB
Evidence: PubChem bioassay activity

Targets (1):
- ESR1 (estrogen receptor 1): Potency 39.8107 uM
